# abnormal extraembryonic coelom morphology

Organism: Mus musculus
Source: Mouse Genome Informatics, Mammalian Phenotype annotations of single-gene genotypes

any structural anomaly of the fluid-filled spaces formed within the mass of extraembryonic mesoderm that later fuse to become a large extraembryonic cavity

Genes whose perturbation gives this phenotype (12):
- Afdn (afadin, adherens junction formation factor): Afdn<tm1Ytk>/Afdn<tm1Ytk> PMID:10477764
- Ctdnep1 (CTD nuclear envelope phosphatase 1): Ctdnep1<tm1Ryn>/Ctdnep1<tm1Ryn> PMID:23469192; Ctdnep1<tm2Ryn>/Ctdnep1<tm2Ryn> PMID:23469192
- Dad1 (defender against cell death 1): Dad1<tm1Wnt>/Dad1<tm1Wnt> PMID:10720432
- Gata4 (GATA binding protein 4): Gata4<tm1Eno>/Gata4<tm1Eno> PMID:9136933
- Kat2a (K(lysine) acetyltransferase 2A): Kat2a<tm1Roth>/Kat2a<tm1Roth> PMID:11017084
- Pagr1a (PAXIP1 associated glutamate rich protein 1A): Pagr1a<tm1Kaig>/Pagr1a<tm1Kaig> PMID:24633704
- Rangap1 (RAN GTPase activating protein 1): Rangap1<Gt(U3neo)1B6Rul>/Rangap1<Gt(U3neo)1B6Rul> PMID:8314081
- Suz12 (SUZ12 polycomb repressive complex 2 subunit): Suz12<Gt(Betageo)1Khe>/Suz12<Gt(Betageo)1Khe> PMID:15385962
- Tfap2c (transcription factor AP-2, gamma): Tfap2c<tm1Will>/Tfap2c<tm1Will> PMID:12015300
- Trim28 (tripartite motif-containing 28): Trim28<chatwo>/Trim28<chatwo> PMID:22110054
- Tsix (X (inactive)-specific transcript, opposite strand): Tsix<tm1Enl>/? PMID:11262229
- Washc1 (WASH complex subunit 1): Washc1<tm1.1Xya>/Washc1<tm1.1Xya> PMID:23974797

Further genes annotated to more specific terms (6):
Arfrp1 Exosc1 Pelo Rab10 Tln1 Trim59

Identifier: MP:0011200
Synonyms: abnormal chorion cavity morphology; abnormal chorionic cavity morphology; abnormal exocoelom morphology; abnormal exocoelomic cavity morphology; abnormal extraembryonic celom morphology
Parent terms: is a abnormal extraembryonic tissue morphology
Child terms with annotated genes: absent extraembryonic coelom (6)
